Grb2-Sos complex
Homo sapiens, Enrichr library Jensen COMPARTMENTS

Set type: proteins located in a subcellular compartment
Resource: http://compartments.jensenlab.org/

Genes (57):
- AKR7A2 (aldo-keto reductase family 7 member A2)
- CBL (Cbl proto-oncogene)
- CCKBR (cholecystokinin B receptor)
- CRK (CRK proto-oncogene, adaptor protein)
- CSNK1E (casein kinase 1 epsilon)
- DAB2 (DAB adaptor protein 2)
- DOK2 (docking protein 2)
- DOK3 (docking protein 3)
- EGF (epidermal growth factor)
- EGFR (epidermal growth factor receptor)
- EIF3A (eukaryotic translation initiation factor 3 subunit A)
- EVPL (envoplakin)
- FCER1G (Fc epsilon receptor Ig)
- FCGR1A (Fc gamma receptor Ia)
- FGF1 (fibroblast growth factor 1)
- FGF10 (fibroblast growth factor 10)
- FRS2 (fibroblast growth factor receptor substrate 2)
- FYN (FYN proto-oncogene, Src family tyrosine kinase)
- GAB2 (GRB2 associated binding protein 2)
- GHR (growth hormone receptor)
- GRAP (GRB2 related adaptor protein)
- GRAP2 (GRB2 related adaptor protein 2)
- GRB2 (growth factor receptor bound protein 2)
- HNRNPL (heterogeneous nuclear ribonucleoprotein L)
- HRAS (HRas proto-oncogene, GTPase)
- IGF1 (insulin like growth factor 1)
- IL3 (interleukin 3)
- IRS1 (insulin receptor substrate 1)
- IRS2 (insulin receptor substrate 2)
- ITK (IL2 inducible T cell kinase)
- KHDRBS1 (KH RNA binding domain containing, signal transduction associated 1)
- LAT (linker for activation of T cells)
- LAT2 (linker for activation of T cells family member 2)
- LCK (LCK proto-oncogene, Src family tyrosine kinase)
- LCP2 (lymphocyte cytosolic protein 2)
- MAP2K7 (mitogen-activated protein kinase kinase 7)
- MET (MET proto-oncogene, receptor tyrosine kinase)
- MST1 (macrophage stimulating 1)
- MST1R (macrophage stimulating 1 receptor)
- NCK1 (NCK adaptor protein 1)
- PPP2R5C (protein phosphatase 2 regulatory subunit B'gamma)
- PTCH2 (patched 2)
- PTPN11 (protein tyrosine phosphatase non-receptor type 11)
- PTPRA (protein tyrosine phosphatase receptor type A)
- RAPGEF1 (Rap guanine nucleotide exchange factor 1)
- RAPGEF2 (Rap guanine nucleotide exchange factor 2)
- RASA1 (RAS p21 protein activator 1)
- RASGRF1 (Ras protein specific guanine nucleotide releasing factor 1)
- SH2B1 (SH2B adaptor protein 1)
- SHC1 (SHC adaptor protein 1)
- SKI (SKI proto-oncogene)
- SOS1 (SOS Ras/Rac guanine nucleotide exchange factor 1)
- SOS2 (SOS Ras/Rho guanine nucleotide exchange factor 2)
- SPRY1 (sprouty RTK signaling antagonist 1)
- SPRY2 (sprouty RTK signaling antagonist 2)
- SRC (SRC proto-oncogene, non-receptor tyrosine kinase)
- ZAP70 (zeta chain of T cell receptor associated protein kinase 70)
